Organism: Homo sapiens
Source: Enrichr library Rummagene transcription factors
Set type: gene sets mined from supplementary tables of open-access papers
Resource: https://rummagene.com/

Genes (31):
- OAS3 (2'-5'-oligoadenylate synthetase 3)
- RIGI (RNA sensor RIG-I)
- DDX60 (DExD/H-box helicase 60)
- IFIT1 (interferon induced protein with tetratricopeptide repeats 1)
- IFI44L (interferon induced protein 44 like)
- WARS1 (tryptophanyl-tRNA synthetase 1)
- IRF9 (interferon regulatory factor 9)
- LAP3 (leucine aminopeptidase 3)
- PLSCR1 (phospholipid scramblase 1)
- IFI44 (interferon induced protein 44)
- OAS2 (2'-5'-oligoadenylate synthetase 2)
- TAPBP (TAP binding protein)
- B2M (beta-2-microglobulin)
- HERC6 (HECT and RLD domain containing E3 ubiquitin protein ligase family member 6)
- STAT1 (signal transducer and activator of transcription 1)
- CXCL10 (C-X-C motif chemokine ligand 10)
- ISG15 (ISG15 ubiquitin like modifier)
- IFIH1 (interferon induced with helicase C domain 1)
- CXCL11 (C-X-C motif chemokine ligand 11)
- TAP1 (transporter 1, ATP binding cassette subfamily B member)
- RSAD2 (radical S-adenosyl methionine domain containing 2)
- UBE2L6 (ubiquitin conjugating enzyme E2 L6)
- IFIT1B (interferon induced protein with tetratricopeptide repeats 1B)
- USP18 (ubiquitin specific peptidase 18)
- IFIT3 (interferon induced protein with tetratricopeptide repeats 3)
- USP41P (ubiquitin specific peptidase 41, pseudogene)
- IFI35 (interferon induced protein 35)
- EIF2AK2 (eukaryotic translation initiation factor 2 alpha kinase 2)
- IRF7 (interferon regulatory factor 7)
- OAS1 (2'-5'-oligoadenylate synthetase 1)
- PSMB8 (proteasome 20S subunit beta 8)

Gene set: PMC5118876-12885 2016 2948 MOESM3 ESM.xlsx-D LPS-Unnamed 2 IRF6
Study: PMC5118876
